prokr2
Homo sapiens, Harmonizome dataset GeneRIF Biological Term Annotations

Set type: biological term
Association: gene-biological term associations from literature-supported statements describing functions of genes
Measurement: association by literature curation

Genes (11):
FGFR1, ANOS1, PROK2, PROKR2, PROKR1, PROK1, TLR2, TSHZ1, GDNF, FGF8, RET
